LHX6 (LIM homeobox 6)
Homo sapiens, ChEA3 tissue library, endocrine glands

Content: genes co-expressed with the factor in samples of this tissue

Co-expressed genes (300):
TRAV20, LGALS2, TLR8, CLEC9A, HNRNPA1P5, HES5, FUT7, TRAV19, DCANP1, TRAV9-2, TRAV17, GZMB, TRAV8-2, TRAV12-3, TRAV12-2, GPR31, XCR1, TAGAP, LSM1P1, KRTAP10-4, RP11-724O16.1, PLA2G2A, RP1-261G23.4, RP11-262M14.2, RP11-379K17.2,
RFPL4AL1, AC005189.6, TRDV3, P2RY13, TRBV7-5, MTND5P24, RPL6P29, ZBTB12BP, AKIRIN1P2, FLT3, RP13-93L13.1, CRYZP2, RP3-348I23.3, AC098824.6, EIF4A2, CTB-133G6.1, RBP4, ACKR1, C22orf15, ARGFX, TRBV7-2, IGKV2D-24, TIFAB, CLEC4C, ENSAP2,
LILRA4, PRKAR1AP1, RP11-181C21.4, TBATA, RP11-423F24.3, CTD-3105H18.16, NMRK1, KRT18P12, IFIT1B, PCSK9, TRAV13-1, RP11-298A10.2, CTC-303L1.1, IDO1, AC005105.2, DEFA3, RPL21, CXCR1, CLEC12A, Z83313.1, HPR, DHX40P1, RPL13A, RP11-667K14.8, TRARG1,
TNFSF8, RP11-358L22.2, SNHG32, PCSK4, C19orf48P, ABCC12, TMEM107, ZNF890P, GPD1, MTND5P25, ADGRE3, MBOAT4, LIPE, SAMD13, RP11-130L8.3, POM121B, XXBAC-B562F10.12, H4C1, ADCY9, CETP, FTOP1, S100A8, MRPL37P1, ARL2-SNX15, RP11-104G3.7,
UCP1, RPL23AP50, CSF2RB, RCOR2, PIK3CG, HLA-DOB, CHODL, WDR87, FAM177B, RP11-567G24.1, KB-1183D5.16, KCNA5, CPA3, MSNP1, S100A12, MEP1A, SLED1, CNTFR, AC007559.1, GFRA3, GAL3ST2, IGHV4-28, RP11-112J1.3, RP4-559A3.7, PLD4,
WDR74, GIPC3, PBX2P1, RP11-177N22.2, GAPT, RSL24D1P1, UBAP2, PAICSP4, RP11-206F17.2, AC097533.1, DDX39B, ABHD17AP4, SLAMF1, PPP1R14BP2, AF165138.7, ACSBG2, RP11-428P16.2, TRAT1, BTNL8, DUSP15, C10orf105, THRSP, MS4A4A, ZNF469, TRAV26-1,
NAPSB, AC010900.2, RP5-837I24.1, TMEM71, AMN, CIDEA, AD000671.6, CLEC10A, CYTIP, CXCR4, HOXD4, CSKMT, GNL3, RP11-301M17.1, WBP1, UST, FCRL6, ZNF75A, ASPDH, WDFY4, ATG12P2, ADCY5, ILF2P1, FCMR, TMC5,
RBBP8P1, MC5R, ITGA4, OTULINL, MS4A14, IRF3, BLTP3A, VSIG8, H4C9, DKC1, ARRDC2, OBSCN-AS1, MNDA, GPR78, CCAR1, MPEG1, RP4-665N4.4, SCAND3, AVPR2, RP4-740C4.5, RP11-514O12.4, HNRNPA1P76, STAT5B, FAM131C, SLC1A7,
RANBP1, H2BC6, C12orf57, TLR1, RP11-637O19.3, CCNL1, COX7C, ICOS, AC004386.4, CATSPERE, C6, NOP58, CTC1, PHKA1P1, INTS15, HMSD, SCUBE2, MKRN4P, IL10RA, PTGDR, RPS8, MUC17, HOXB4, RP11-490H24.5, NWD2,
AOC3, MPO, GPR183, FSD2, NOP53, ADGRF5P1, AC109829.1, ICAM3, HLA-W, CST7, H2BC11, JAM3, KIR2DL4, UBAP2L, TRO, HLA-DRB4, RP11-467L19.11, FGL2, PDCD5P1, HNRNPUL2, RP11-407P15.2, ADAMTS2, PXMP2, IL2RG, SAMSN1,
PLIN1, IL32, IPO7P2, H2BC10, ITGB2, KLHL2P1, EEF1B2, DEPP1, CYP26A1, AC112497.1, EPX, PLA2G12AP1, PML, TRBV6-1, KCNIP2, DNAI2, KLF2, APOL3, CD163L1, HOXC8, IZUMO1R, SGK2, LAIR2, EVI2B, TPM3P6,
TAF1D, ALOX12P1, RNF126P1, TIMP4, ZER1, LRP5, SELPLG, DCHS1, SETP5, HES7, RP11-266L9.3, IL4I1, AMIGO3, EVX2, ABCF3, CACNG5, HSFX2, CST9, CH17-385C13.2, ZNF691, CFP, P2RY10, EBF2, RACK1, MRPL40P1
